PD230549
Homo sapiens, Probes & Drugs

Targets (6):
- KMT2A (lysine methyltransferase 2A): biochemical pActivity 4.9
- MAPT (microtubule associated protein tau): biochemical pActivity 4.85
- MEN1 (menin 1): biochemical pActivity 4.9
- PTK2B (protein tyrosine kinase 2 beta): biochemical pActivity 5.37
- RORC (RAR related orphan receptor C): biochemical pActivity 4.65
- TP53 (tumor protein p53): biochemical pActivity 5.3
